Relations of Homo sapiens PLA1A in curated interaction databases, through Pathway Commons

PLA1A interacts with ANXA2 (HPRD) [PMID 1531641]; APP (BioGRID) [PMID 21832049]; ARRB1 (IntAct) [PMID 17620599]; CCDC47 (BioGRID) [PMID 33961781]; CNPY3 (BioGRID) [PMID 33961781]; DNLZ (IntAct/BioGRID) [PMID 28514442, 33961781]; HNF1A (BIND) [PMID 14988562]; MYCBP2 (BioGRID) [PMID 33961781]; RAB29 (BioGRID) [PMID 33961781].